# triglyceride metabolic process (GO:0006641)

Organism: Homo sapiens
Source: miEAA, GO Annotations indirect mature

microRNAs (338):
hsa-miR-6720-5p, hsa-miR-4659b-3p, hsa-miR-7151-3p, hsa-miR-6844, hsa-miR-4468, hsa-miR-10a-5p, hsa-miR-6895-3p, hsa-miR-6832-3p, hsa-miR-125a-3p, hsa-miR-4469, hsa-miR-665, hsa-miR-181a-5p, hsa-miR-130b-5p, hsa-miR-520c-3p, hsa-miR-6862-3p, hsa-miR-6732-3p, hsa-miR-122-5p, hsa-miR-4279, hsa-miR-185-3p, hsa-miR-7703, hsa-miR-1261, hsa-miR-194-5p, hsa-miR-4277, hsa-miR-6797-3p, hsa-miR-5693,
hsa-miR-208b-5p, hsa-let-7b-5p, hsa-miR-5010-3p, hsa-miR-548ap-3p, hsa-miR-5698, hsa-miR-6784-3p, hsa-miR-6871-3p, hsa-miR-6744-3p, hsa-miR-4691-5p, hsa-miR-147a, hsa-miR-4692, hsa-miR-183-5p, hsa-miR-10b-5p, hsa-miR-4796-3p, hsa-miR-138-5p, hsa-miR-21-5p, hsa-miR-4662a-5p, hsa-miR-1267, hsa-miR-1470, hsa-miR-5007-5p, hsa-miR-29a-3p, hsa-miR-767-5p, hsa-miR-5089-5p, hsa-miR-6878-3p, hsa-miR-660-3p,
hsa-miR-584-3p, hsa-miR-3140-3p, hsa-miR-6818-5p, hsa-miR-4768-5p, hsa-miR-7976, hsa-miR-548d-3p, hsa-miR-769-5p, hsa-miR-6867-5p, hsa-miR-622, hsa-miR-3617-3p, hsa-miR-106a-5p, hsa-miR-103a-3p, hsa-miR-4797-5p, hsa-miR-6747-3p, hsa-miR-181b-5p, hsa-miR-548c-3p, hsa-miR-6790-3p, hsa-miR-4722-3p, hsa-miR-4685-3p, hsa-miR-1304-3p, hsa-miR-627-3p, hsa-miR-548q, hsa-miR-5193, hsa-miR-520h, hsa-miR-181c-5p,
hsa-miR-6821-3p, hsa-miR-6799-3p, hsa-miR-4668-5p, hsa-miR-1976, hsa-miR-6807-5p, hsa-miR-4486, hsa-miR-155-5p, hsa-miR-6794-3p, hsa-miR-367-5p, hsa-miR-4438, hsa-miR-208a-5p, hsa-miR-548z, hsa-miR-3065-3p, hsa-miR-455-3p, hsa-miR-5692a, hsa-miR-106b-5p, hsa-miR-4786-5p, hsa-miR-5572, hsa-miR-3649, hsa-miR-26b-5p, hsa-miR-6817-5p, hsa-miR-5571-5p, hsa-miR-2278, hsa-miR-520e-3p, hsa-miR-4463,
hsa-miR-6818-3p, hsa-miR-6787-3p, hsa-miR-30d-3p, hsa-miR-6506-5p, hsa-miR-7-5p, hsa-miR-548ay-3p, hsa-miR-4470, hsa-miR-7114-3p, hsa-miR-6890-3p, hsa-miR-548bb-3p, hsa-miR-1911-3p, hsa-miR-302b-3p, hsa-miR-3166, hsa-miR-3173-5p, hsa-miR-4780, hsa-miR-544a, hsa-miR-6814-5p, hsa-miR-4772-3p, hsa-miR-5189-5p, hsa-miR-30a-3p, hsa-miR-4645-5p, hsa-miR-4722-5p, hsa-miR-1238-3p, hsa-miR-4659a-3p, hsa-miR-3130-3p,
hsa-miR-548ah-5p, hsa-miR-6499-3p, hsa-miR-4667-3p, hsa-miR-611, hsa-miR-6873-3p, hsa-miR-4514, hsa-miR-874-3p, hsa-miR-3926, hsa-miR-203a-3p, hsa-miR-6748-3p, hsa-miR-6741-3p, hsa-miR-339-5p, hsa-miR-1827, hsa-miR-6504-3p, hsa-miR-1227-5p, hsa-miR-150-5p, hsa-miR-5197-3p, hsa-miR-6840-3p, hsa-miR-2467-3p, hsa-miR-148b-3p, hsa-miR-19b-3p, hsa-miR-146b-3p, hsa-miR-4696, hsa-miR-6864-3p, hsa-miR-6501-3p,
hsa-miR-3190-5p, hsa-miR-196a-3p, hsa-miR-3157-3p, hsa-miR-1915-5p, hsa-miR-764, hsa-miR-6860, hsa-miR-519d-3p, hsa-miR-93-5p, hsa-miR-4284, hsa-miR-935, hsa-miR-574-5p, hsa-miR-6729-5p, hsa-miR-124-3p, hsa-miR-4791, hsa-miR-593-3p, hsa-miR-182-5p, hsa-miR-512-5p, hsa-miR-34c-5p, hsa-miR-4638-5p, hsa-miR-4757-5p, hsa-miR-6749-3p, hsa-miR-526b-3p, hsa-miR-5004-3p, hsa-miR-6836-3p, hsa-miR-4695-5p,
hsa-miR-181d-5p, hsa-miR-107, hsa-miR-3652, hsa-miR-6778-3p, hsa-miR-1285-3p, hsa-miR-6845-3p, hsa-miR-223-5p, hsa-miR-1247-3p, hsa-miR-520g-3p, hsa-miR-556-5p, hsa-miR-4489, hsa-miR-34b-5p, hsa-miR-19a-3p, hsa-miR-132-3p, hsa-miR-3187-5p, hsa-miR-744-3p, hsa-miR-4661-5p, hsa-miR-6740-5p, hsa-miR-3664-5p, hsa-miR-302a-3p, hsa-miR-5699-3p, hsa-miR-520d-3p, hsa-miR-4649-5p, hsa-miR-484, hsa-miR-1180-5p,
hsa-miR-4287, hsa-miR-548as-3p, hsa-miR-548m, hsa-miR-378a-5p, hsa-miR-372-3p, hsa-miR-20b-5p, hsa-miR-17-5p, hsa-miR-6734-3p, hsa-miR-103a-2-5p, hsa-miR-4454, hsa-miR-5088-3p, hsa-miR-4793-3p, hsa-miR-548at-3p, hsa-miR-125b-5p, hsa-miR-3194-5p, hsa-miR-302e, hsa-miR-520a-3p, hsa-miR-1908-5p, hsa-miR-6792-3p, hsa-miR-377-5p, hsa-miR-4684-5p, hsa-miR-4423-5p, hsa-miR-1236-3p, hsa-miR-766-3p, hsa-miR-4639-3p,
hsa-miR-5583-3p, hsa-miR-143-5p, hsa-miR-129-5p, hsa-miR-199a-3p, hsa-miR-6823-3p, hsa-miR-6885-3p, hsa-miR-20a-5p, hsa-miR-8083, hsa-miR-6738-3p, hsa-miR-373-3p, hsa-miR-873-5p, hsa-miR-6516-5p, hsa-miR-340-5p, hsa-miR-335-3p, hsa-miR-6809-3p, hsa-miR-6833-3p, hsa-miR-450a-2-3p, hsa-miR-4727-5p, hsa-miR-520b-3p, hsa-miR-6515-3p, hsa-miR-640, hsa-miR-4421, hsa-miR-4267, hsa-miR-6086, hsa-miR-6800-3p,
hsa-miR-5589-5p, hsa-miR-548s, hsa-miR-30e-3p, hsa-miR-612, hsa-miR-6858-3p, hsa-miR-3973, hsa-miR-619-5p, hsa-miR-891a-3p, hsa-miR-3613-3p, hsa-miR-335-5p, hsa-miR-3620-3p, hsa-miR-766-5p, hsa-miR-4252, hsa-miR-6727-3p, hsa-miR-374a-5p, hsa-miR-145-3p, hsa-miR-1910-3p, hsa-miR-3160-5p, hsa-miR-890, hsa-miR-6849-3p, hsa-miR-4283, hsa-miR-4449, hsa-miR-3675-3p, hsa-miR-4257, hsa-miR-650,
hsa-miR-6512-3p, hsa-miR-6817-3p, hsa-miR-4524a-3p, hsa-miR-6829-3p, hsa-miR-3609, hsa-miR-6753-5p, hsa-miR-4673, hsa-miR-6165, hsa-miR-548aa, hsa-miR-451b, hsa-miR-3135b, hsa-miR-498-5p, hsa-miR-3672, hsa-miR-3934-5p, hsa-miR-4769-3p, hsa-miR-6865-3p, hsa-miR-8055, hsa-miR-4750-3p, hsa-miR-500a-3p, hsa-miR-4432, hsa-miR-603, hsa-miR-512-3p, hsa-miR-338-5p, hsa-miR-939-3p, hsa-miR-3691-3p,
hsa-miR-3201, hsa-miR-485-5p, hsa-miR-548ac, hsa-miR-1305, hsa-miR-548t-3p, hsa-miR-4271, hsa-miR-199a-5p, hsa-miR-186-3p, hsa-miR-34a-3p, hsa-miR-6804-3p, hsa-miR-4731-5p, hsa-miR-6084, hsa-miR-1207-3p, hsa-miR-6076, hsa-miR-3162-3p, hsa-miR-670-3p, hsa-miR-4430, hsa-miR-7110-3p, hsa-miR-4260, hsa-miR-3131, hsa-miR-6791-3p, hsa-miR-3667-3p, hsa-miR-1303, hsa-miR-661, hsa-miR-4753-3p,
hsa-miR-6501-5p, hsa-miR-504-3p, hsa-miR-6511a-5p, hsa-miR-192-5p, hsa-miR-4517, hsa-miR-302c-3p, hsa-miR-302d-3p, hsa-miR-3612, hsa-miR-508-5p, hsa-miR-5001-3p, hsa-miR-1307-3p, hsa-miR-4790-3p, hsa-miR-548h-3p
